Pathway: Bilastine H1-Antihistamine Action
Species: Homo sapiens
Database: PathWhiz, Enrichment Map gene sets
Identifier: PW061119

Genes (8):
- GNAQ (G protein subunit alpha q)
- GNB1 (G protein subunit beta 1)
- GNG2 (G protein subunit gamma 2)
- HRH1 (histamine receptor H1)
- ITPR1 (inositol 1,4,5-trisphosphate receptor type 1)
- NFKB1 (nuclear factor kappa B subunit 1)
- PLCB1 (phospholipase C beta 1)
- PRKCB (protein kinase C beta)
